Organism: Homo sapiens
Source: miEAA, NPInter mature

microRNAs (2):
hsa-miR-449b-3p, hsa-miR-615-3p

microRNA set: AQP3
